Organism: Homo sapiens
Source: ChEA3 tissue library, endocrine glands
Content: genes co-expressed with the factor in samples of this tissue

Co-expressed genes (300):
TRBJ2-3, AC003958.6, RP11-270L13.1, RP11-31H15.2, CPXCR1, RP11-468N14.6, AC090453.1, MYO5BP3, AC079907.1, AL139333.1, RP11-382N13.6, RP11-589C21.2, RP11-552J9.1, RPL37P3, RPS15AP27, EEF1A1P37, ABHD17AP9, PRR13P7, RP11-368P15.1, CBX3P7, RPS29P6, AC024082.4, PDCL2P2, RP11-59O2.1, AC139085.2,
RP11-622O11.5, DNM1P17, RP11-216P16.6, TRAPPC13P1, AC073072.6, RPL12P43, RP11-77P16.3, EIF1P5, SLC25A1P4, RP11-368N21.1, VN1R35P, RP11-440E5.1, CTC-512J14.1, MTND4P28, RP5-1052M9.1, RP11-401F2.2, IFNL4P1, RP1-34B20.19, OR51A9P, DPRXP6, RP11-474C8.5, RP11-314A15.2, RP11-1030E3.2, RP11-812E19.12, HNRNPKP5,
BNIP3P19, AC079150.2, RP1-52J10.9, MTCO3P8, RP11-101K23.1, CYP4F44P, RP4-581O6.1, RP11-330M2.3, APOBEC3AP1, RP11-466J24.1, TPT1P3, RP1-144F13.4, RP11-715I4.1, RPS4XP23, RP3-477M7.6, CNN2P12, OR2M3, UBE2V1P6, HMGB1P25, RP11-1O7.1, RP11-605F14.2, USP9YP2, IFITM8P, RP11-96C23.12, RP11-742D12.1,
RPL7AP69, RP1-241P17.7, RP11-747H12.1, OR6C5P, UNC93B5, RP11-205M3.1, MTND2P6, OR10A7, TUBB1P1, RP11-713P14.1, RP1-144C9.2, LCE2D, RP11-533K11.1, COX6CP2, MTCO3P17, VN1R38P, ZNF736P6Y, KATNBL1P4, NDUFA5P5, RP3-378P9.1, RP11-649E7.8, RP11-359P18.6, PDYN, VN1R21P, CH507-254M2.6,
PRYP5, RP11-66N11.6, NUTF2P8, MKNK2P1, NMNAT1P4, AC019178.2, RP11-308N19.5, SUMO1P1, AC114755.3, RP11-51I5.1, IL9, RPL35AP, OR7A15P, RP11-63K6.4, NUP210P1, ARL2BPP8, RP11-517B11.6, ATG4AP1, IGBP1P5, RP1-253B10.2, OR4C12, OR10G3, RP4-539M6.18, SNRPCP8, AC106901.1,
AC012671.2, RP11-203F10.1, OR4D9, RP4-771M4.2, OC90, CTB-187L3.1, OR10B1P, VDAC1P9, RP11-1K3.1, DUX4L47, OR5M6P, TUBB4BP6, OR4A1P, UNCX, PHB1P14, TAS2R16, OR4A41P, RP11-536C10.14, NDUFS5P3, RP11-712C7.2, RP11-702F3.2, RP11-2G1.3, C1DP4, OR7E90P, RP11-793K1.1,
OR4E1, KRTAP9-1, OR5J7P, OR8H3, RP3-365I19.2, RP11-365O16.1, RP11-703I16.2, AC124944.4, MAGEB5, RP11-386D6.3, POLR3KP1, NDFIP1P1, RP1-199H16.6, ALG1L5P, RP11-257I8.1, CBX1P5, OR4G3P, RP11-666A8.11, RP11-666O2.1, CTC-457E21.4, S100A7P3, OR5AQ1P, OR1M1, SOCS5P1, RP11-790I12.6,
OR4S2, RP11-521P1.1, OR1S1, RP11-702L6.1, RP11-298E10.1, RP5-1068B5.1, TRIM60P5Y, AP000275.64, RP11-481A20.8, RP11-19P22.10, OR2V2, AP000438.4, RP11-639F1.1, RP11-340M11.1, MTCYBP13, CTD-3051L14.13, OR4G1P, AC012493.1, LCN9, RP11-169I9.2, RP11-107C10.1, OR6K2, MTND3P21, MTND6P17, NIPA2P5,
NANOGP3, AC092580.2, NDUFS5P2, OR5J1P, RP11-156J23.1, TSPY13P, BP-2168N6.1, AGGF1P9, RP11-1217F2.18, PAICSP7, ARSFP1, AC007394.3, RP11-421N10.1, NDUFA5P12, USP9YP25, FAM90A6P, KRTAP9-8, MED28P5, MED6P1, OR8H1, RP11-291O7.1, SOCS2P1, RP11-89C3.2, RP11-438F14.10, RP11-618I10.2,
AGGF1P7, KRTAP15-1, OR5D13, ZNF519P4, CIR1P3, RP11-640N20.5, SSU72L3, MSRB1P1, RFC5P1, OR4Q2, RP11-32B5.4, RP11-1094M14.1, RP11-158C21.3, CLDN17, RP13-177J6.3, VN1R31P, CALM1P2, OR2T10, RP3-522D1.2, RP11-846F4.14, PA2G4P3, AC013467.1, AC062022.1, RP11-760D2.4, OR5AC1,
MTND1P33, TUBB8P4, GTF3AP6, OR4K4P, KRTAP13-3, RPS3AP17, OR5D14, OR5K4, OR5M5P, TSEN2P1, AC018880.1, OR7G2, AC005178.1, CH507-254M2.5, RP4-738P15.4, OR52E3P, LLPHP1, LCE4A, GS1-388B5.5, RP11-432M8.1, OR4A11P, RP11-103C3.2, RP11-25D10.1, RP5-937E21.1, RP11-151M7.1,
RP11-500M10.1, OR5D16, MRPS16P1, NDUFA5P1, OR5BL1P, RP11-589F4.2, TBC1D3P7, NDUFB4P4, RP11-963H4.2, RPS17P17, STMN1P2, RP11-50O21.1, ELOCP11, ELOCP14, ELOCP16, ELOCP7, CTD-2057J6.1, SMC4P1, RP11-285M22.2, AC113618.2, C2orf69P3, RP1-169P22.2, SLX9P3, OR51D1, MTND1P30

Transcription factor: SOHLH1 (spermatogenesis and oogenesis specific basic helix-loop-helix 1)
